Gene-disease associations from all sources, text mining included, DisGeNET
Organism: Homo sapiens

Acromegaloid facial appearance syndrome: ABCC9
Acromelia: TRIP11
Acromelic frontonasal dysplasia: ZSWIM6
Acromesomelia: NPR2, RAC1, GDF5, NGLY1, KIF15
Acromesomelic dysplasia Hunter-Thompson type: GDF5, BMPR1B, DMP1, NPR2, NPPC
Acroosteolysis dominant type: NOTCH2
Acroosteolysis of distal phalanges (feet): LMNA, ZMPSTE24
Acroparesthesia: AGA, GLA, SFN
Acropectorovertebral Dysplasia, F-Form: IHH
Acroscyphodysplasia: PDE4D, PRKAR1A
Actin-Accumulation Myopathy: ACTA1, ACTB
Actinic porokeratosis: MVK
Actinic prurigo: HLA-DRB1, RBM45, TNF, IL13
Actinobacillus Infections: DEFB1
Actinomycosis: CAT
Activating thyroid-stimulating hormone receptor defect: TSHR
Active suicidal ideation: CAST
Actual Effective Cognition: GNB5
Acute Anterior Wall Myocardial Infarction: ACE
Acute Bacterial Prostatitis: IL10
Acute Basophilic Leukemia: GATA1, MYB, CSF3, IL18R1, EBI3
Acute Chagas' disease: COX2, PTGS2, TRIM21, TWIST1, MTCO2P12
Acute Febrile Encephalopathy: NUP214
Acute HIV syndrome: FAS
Acute Hemolytic Transfusion Reaction: CD38
Acute Inferior Myocardial Infarction: COX8A, SULT2A1, ZAP70
Acute Leukemia of Ambiguous Lineage: VHL
Acute Mesenteric Arterial Embolus: F2, F5
Acute Mesenteric Arterial Thrombosis: F2, F5
Acute Myeloid Leukemia with Gene Mutations: NPM1, CEBPA
Acute Psychotic Episode: TXN
Acute Thymic Involution: HGF
Acute Tubulointerstitial Nephritis: CTLA4, HAVCR1, IGAN1
Acute agranulocytosis: ITGAM, FUT4, ITGAL, KIT
Acute alcoholism: IL1B, IL10, NFE2L2, SELENOP, TNF
Acute amebiasis: REG1A
Acute anaphylaxis: S100A9, TREM1
Acute apical abscess: NHS
Acute bacterial peritonitis: CCL18, NLRP3
Acute bacterial skin and skin structure infection: AMBP
